GO term: prechordal plate formation
Species: Xenopus tropicalis
Database: Gene Ontology annotations
Description: The formation of the prechordal plate. The prechordal plate is a thickening of the endoderm at the cranial end of the primitive streak formed by the involution of Spemann's organizer cells. The prechordal plate and the notochord induce the formation of the neural plate from the overlying ectodermal cells.
Identifier: GO:0021501
Parent terms: is a anatomical structure formation involved in morphogenesis; part of nervous system development
Aspect: biological process
Evidence codes: ISS sequence or structural similarity

Genes annotated directly (1):
- hes4 (hes family bHLH transcription factor 4): acts upstream of or within, ISS
